microRNA set: embryonic limb morphogenesis (GO:0030326)
Species: Rattus norvegicus
Database: miEAA, GO Annotations indirect mature

microRNAs (8):
rno-miR-34a-5p, rno-miR-34a-3p, rno-miR-203a-3p, rno-miR-30b-5p, rno-miR-214-3p, rno-miR-21-5p, rno-miR-200a-3p, rno-miR-30a-5p
